Set: MP:0008209 decreased pre-B cell number
Species: Mus musculus
Database: Enrichr library MGI Mammalian Phenotype 2017
Set type: genes associated with a phenotype

Genes (50):
- Myb (Myb proto-oncogene, transcription factor)
- Vpreb1a (V-set pre-B cell surrogate light chain 1A)
- Mgat5b (mannoside acetylglucosaminyltransferase 5, isoenzyme B)
- Cd79a (CD79A antigen (immunoglobulin-associated alpha))
- Bcl2 (B cell leukemia/lymphoma 2)
- Cxcl12 (C-X-C motif chemokine ligand 12)
- Ccnd3 (cyclin D3)
- Aff1 (AF4/FMR2 family, member 1)
- Hspa9 (heat shock protein family A (Hsp70) member 9)
- Kat6a (K(lysine) acetyltransferase 6A)
- Msi2 (musashi RNA-binding protein 2)
- Kmt2e (lysine (K)-specific methyltransferase 2E)
- Ighm (immunoglobulin heavy constant mu)
- Dkc1 (dyskeratosis congenita 1, dyskerin)
- Rnf8 (ring finger protein 8)
- Cd79b (CD79B antigen)
- Dsg3 (desmoglein 3)
- Rad50 (RAD50 double strand break repair protein)
- Fzd9 (frizzled class receptor 9)
- Cd24a (CD24a antigen)
- Ewsr1 (Ewing sarcoma breakpoint region 1)
- Prkdc (protein kinase, DNA activated, catalytic polypeptide)
- Flt3 (FMS-like tyrosine kinase 3)
- Relb (Relb proto-oncogene, NFKB subunit)
- Tcf12 (transcription factor 12)
- Sgpl1 (sphingosine phosphate lyase 1)
- Blnk (B cell linker)
- Ifng (interferon gamma)
- Ikzf1 (IKAROS family zinc finger 1)
- Polg (polymerase (DNA directed), gamma)
- Atp11c (ATPase, class VI, type 11C)
- Socs1 (suppressor of cytokine signaling 1)
- Nbn (nibrin)
- Inpp5d (inositol polyphosphate-5-phosphatase D)
- Twsg1 (twisted gastrulation BMP signaling modulator 1)
- Spi1 (Spi-1 proto-oncogene)
- Tet2 (tet methylcytosine dioxygenase 2)
- Jak3 (Janus kinase 3)
- Flt3l (FMS-like tyrosine kinase 3 ligand)
- Tcf3 (transcription factor 3)
- Atm (ataxia telangiectasia mutated)
- Rag2 (recombination activating gene 2)
- Asxl1 (ASXL transcriptional regulator 1)
- Il2rg (interleukin 2 receptor, gamma chain)
- Abl1 (Abl proto-oncogene 1, non-receptor tyrosine kinase)
- Arid3a (AT-rich interaction domain 3A)
- Hax1 (HCLS1 associated X-1)
- Igh-J (immunoglobulin heavy chain, joining region)
- Dck (deoxycytidine kinase)
- Pfdn1 (prefoldin 1)
